Organism: Mus musculus (genes given as human orthologs)
Source: Harmonizome dataset ENCODE Histone Modification Site Profiles (part 3 of 3)
Set type: histone modification site profile
Association: gene-histone modification site profile associations by modification of histone near gene in cell line
Measurement: histone DNA-binding by ChIP-seq

Genes, continued:
TBX21, BOLA1, OSBPL11, MKS1, GPR176, UBE2G1, LIMK1, RPS27L, LINS1, KIF15, CA4, ZSCAN25, CUTC, CBLN1, SLC22A15, GJA4, RPS6KA3, MRPL9, AMBRA1, PROZ, ZKSCAN8, PAQR5, DHDDS, FBXO3, DISP3,
WASHC5, ACTL10, KPNA4, BRMS1, CARD6, CETN2, SNORA21, DBR1, MTHFSD, ULK2, KBTBD3, GID4, CIMIP2B, SLC6A6, DEPP1, PYGB, POMT1, CABLES2, JAK2, ICA1, NFKBIZ, CNOT6L, SYNCRIP, DDR1, KDM3A,
PTGER2, SLC25A23, MICAL1, ZNF213, STAR, HNRNPUL1, MATN2, FKBP3, ASB4, HOMEZ, ZNF235, FAM25C, MIR429, GABRD, CD302, SAYSD1, MXD4, TSPAN13, MCTS1, MBD4, CHMP4B, BLOC1S3, SOWAHA, EGLN3, PHKG1,
CLIC5, EID3, MTUS1, TYRO3, NDEL1, FAM204A, BCAM, KIF13A, ANTXR2, TMEM167A, C15orf61, CGREF1, DNAJC10, ERLEC1, RAP1GAP, OSBPL3, TOP6BL, SERPINF1, ATXN1L, CD1D, PAK1, ACAD10, SLC12A2, NBEAL1, CAPN15,
ALDH2, IPO11, RALGAPA1, DYNC1I1, SLCO4C1, IL12RB2, PEX26, GET4, CCDC71L, SOCS1, SLCO4A1, SHISA7, TMEM185B, PRMT5, ACBD3, MIR23A, FMR1, SET, HNRNPH3, OLA1, PCNX1, SLIRP, ADAMTS20, ATP13A3, TCP11,
NONO, IL1RAP, CA7, TMEM147, PIK3C3, EDRF1, SMCO2, GRM8, AMZ2, RIT1, DNAJC24, RTTN, MIOS, SDR39U1, CDC50A, GK5, AGBL3, TEX14, ANGPT1, PDXP, C5orf52, GPR4, EPHA8, PJA1, SLC25A14,
STARD13, GTF2H5, SP9, LCP1, KIF6, MLKL, HIVEP1, TBC1D25, ZNF248, RCN3, LSM14A, CYLD, RUFY4, WIF1, APPL1, FAM228B, CNR2, NGFR, ACAT1, CHD9, FLJ22184, NOPCHAP1, AKAP9, PTPN23, PLCG1,
CCDC59, INPP5A, EHBP1, KIAA0319, ZNF560, ZSCAN2, SNX10, ATRIP, PTH2, ERLIN1, KCNA7, CFAP119, DNAI3, SCYL3, KMT2A, KRAS, EFCAB14, TMEM125, STK32C, ITPRID2, UBR4, ABHD3, L3MBTL2, HSPBP1, SOCS2,
STX12, NABP1, MTIF3, HLA-DOA, VWA5B2, MTCH2, ZFP91, SPIDR, ROCK1, CORO2A, CHRNB2, TENT5B, MED22, CYTH1, LMBR1L, ZBTB7C, PSTK, SPRED1, TOMM40, SNORA68, MYCBP2, TRIM66, BAIAP2, PAOX, SDF2,
SCO2, TMEM169, MYCBP, LOC100130705, CERS6, FHL1, NPTX2, ZAR1L, PYURF, AFTPH, TTC9B, CDH5, BEGAIN, CRAT, ANKRD37, HLF, VWA8, ARL6IP1, MPP4, UGDH, CPNE8, WASHC3, PARP6, RABL2A, GON4L,
QSOX1, FGF9, HECW1, CEP162, COQ10A, ADI1, RPS4Y2, SNORD91A, KRTAP10-7, SUFU, DNAJC9, CENPC, RASGRP1, MSL3, MAD2L1, RPP30, TBPL1, TXNDC16, ARHGDIB, TIMM8B, ING3, RPS17, C19orf38, TRIM17, RAB15,
SLC41A2, ATG3, EMC2, CMC1, HAVCR2, MRGPRE, TRIM24, REPIN1, QPRT, METTL4, MRTFB, DDC, PPP1R1B, C2CD4D, NECAB2, FUT4, DECR1, PHLPP2, SUPT3H, PKD1, HAPLN4, ERICH6, MRPS14, CTU1, SNRPF,
SDC3, RILPL2, WASHC4, MAK, ANKRD23, LYSMD3, ZDHHC16, TCF7L1, ABTB3, ACOT8, LHX9, NFKBIE, OSBPL2, DPP8, NAA38, STEEP1, SESTD1, PIN4, PIGQ, ARL4A, IFIT1, LAS1L, SIK1, SPATA24, ZCCHC8,
SNORD88A, PKD1L2, RBM12B, ACACA, HYLS1, SYT7, C1R, ZYG11B, RECQL5, ALS2CL, FANCF, LTB, SLC6A3, PEX11G, RAB9A, ADORA2B, POLR1A, SNX32, ZNF879, KLF11, SIDT1, FGF22, PINX1, SLC6A15, TRAP1,
SASS6, ATXN7L3B, TIMM10B, DBN1, PTPRF, ERCC6, SCLY, SMPD3, ASF1A, FBLN2, DCAF5, FAM78B, DUOXA1, REC8, NUP50, LIN52, FAM221A, CIMAP1D, TSKU, DNM1, ABCF2, RNF152, CDK5RAP1, TFPT, SOWAHC,
CAMLG, KCNJ5, HNRNPH2, ZBTB41, ZMAT1, ZNF426, ANKS1A, STX1A, STX11, C1orf216, IPO4, PHF12, OCLN, APTX, PUM3, SMIM15, ESS2, GBX2, TRPM4, IKZF2, ADIPOR2, GSTM4, AMACR, KIF1C, MARCHF7,
MIR503, FAM184A, TIMM13, CYP20A1, HIVEP3, NCOA3, TAFAZZIN, SKP2, CD320, CTRL, LZTS1, TSPAN1, ILF2, DCAF1, DUSP18, RBM3, BIN2, ATF7, H2BC13, AFG3L1P, EZH2, PMPCB, KLF5, CLCA1, KLHL23,
ATXN7, ZNF846, ASAH1, VTI1B, SRD5A3, RB1CC1, SYK, SEPHS1, B3GNT4, CPLX1, NOVA2, BAZ2B, NR4A2, ITGA8, CFAP45, NR1H3, ERCC1, KIAA1549, GGT5, ORMDL1, ANKRD29, BPHL, ZNF354A, SBNO1, SLC5A5,
NFU1, ZNF24, POLR2B, TTBK2, ATP6V1A, PCBD2, KDF1, STARD3NL, TRIM13, ZNF616, MRPL37, TPP2, IFNGR1, TNFRSF18, AASDH, ZBTB8B, KPNA2, NCOA5, CBLC, UQCC4, MLXIP, INPP4A, POLG, RAP2B, AQP7,
HES1, TMEM161B, ZNF25, PILRB, MIR301B, LCMT2, CYP1A1, STPG2, FKBP10, CABIN1, POLD1, AHCTF1, MAPKAP1, CTCFL, SORT1, NME4, RPL7, SCCPDH, PPARGC1B, INSRR, COL1A1, CCDC92, DENR, CUEDC2, MRPS9,
CEP57L1, LRRC57, VAV1, TRUB1, PDLIM5, ANKRD42, CCDC13, C1QTNF2, ACADSB, C1orf146, TNFAIP1, ATP5F1C, STX5, FAIM, RAB5A, ZNF219, CBX4, INTS4, SF1, CPLX3, CWF19L2, UBE2G2, TREML1, PIAS1, FBXO32,
EFCAB10, UBASH3B, TIGD2, PEX11A, PLAAT3, FBXW8, C2orf69, NPR1, AMIGO2, PNRC1, GINS1, GP9, ZIK1, DIMT1, MTAP, EDA, SOX30, DIXDC1, DHX33, SH2D4A, XPA, ADPRS, SLC25A24, STIM2, GNAS-AS1,
DAZL, LAMP2, ITK, LOC100129361, POGLUT3, USP43, RBMX2, EPCIP, THOC5, RHBDD2, POLR3F, FAM151A, MIR9-1, PSMB9, C15orf62, CFAP43, CHKB, TRIM33, WDR62, TMCO1, C5orf22, RADIL, COPA, PHYH, POLD3,
ARMH1, H3C3, TBC1D2, ZNF2, HES6, ATP5MK, RDH5, PLS1, TMEM68, ASAP3, COL9A2, PET117, NRSN1, ASPNAT, SFXN4, PTCD2, LRRFIP1, SSR3, JAG2, HSD17B8, CACNA1G, RPS6KA5, STRA8, ATRNL1, EVI5L,
WDR18, TMEM44, SNX14, DCUN1D5, AGL, FOCAD, DIRAS1, ZNF445, ZNRF3, SLC2A12, ZNF280C, RFLNB, BTRC, BMP8B, ATCAY, EEF2, SNORA70, RIPK3, NFATC4, GNAQ, BOLL, ARHGEF18, COCH, SLC7A4, TPBGL,
COTL1, GON7, DCBLD1, SOX13, XRCC4, PTPN21, TAF15, LIPA, DCAF13, OXTR, DUSP22, GIN1, PTPN13, GGTA1P, MIR18A, PLS3, ZNF286A, ZNF236, CA1, PALS2, PDK1, HMGN3, SNORA41, ALDH3A2, CNTROB,
SH3PXD2B, PDIA2, ASCL2, KIN, CTNNB1, PBX4, RASSF2, FLCN, THG1L, COX7B, VIM, CDK13, KCND1, VPS28, MIPEP, PKN3, LHB, HAMP, PMVK, ZKSCAN2, HAX1, MED27, LOC730159, SELENOM, ZNF189,
GDF6, CSNK1G1, RFX1, BCAP29, SMTN, GASK1B, PRKAB2, WDR19, SETD7, CITED1, TMEM243, SHISA2, M6PR, TACC2, ATOSA, CEP112, GPSM1, HSDL2, NDUFA11, ZDHHC7, ARMC7, PROB1, TCTN2, PDSS1, RGMB,
GPX3, NAIP, TCEAL8, OTUD7A, SF3B5, RABL3, MICU2, DEF6, TRIM58, SLC35D3, MAGOHB, EIF2D, CC2D1B, PIP4P2, PCGF1, CEP170B, NOCT, LGALS3BP, C3orf38, KLK8, FOSL1, ZAR1, ABAT, RPP25L, DZIP1L,
TFG, VARS2, ATG10, PHF21B, ZKSCAN4, SACK1A, DKKL1, CROCC, GSTA3, LOXL1, FAM50A, MIR152, EPS8L2, ADAMTS6, SCMH1, NCCRP1, PIK3R3, KCNK12, HUWE1, SRSF12, ATP6V1G1, SLC25A42, RARRES1, ADGRG3, ADAM15,
HPCAL1, KCNT1, PPP1R13L, BEND4, SYNJ2BP, IGSF11, RBM19, SEC13, PCF11, RPL27A, CDK9, CARM1, GSTK1, NXPE4, ISLR2, ACTN1, PCGF2, FUNDC1, GATB, FBXL17, SAP30BP, LBP, CHN1, WNK2, MIR17,
ZFP90, IFT70A, CGRRF1, MXRA8, DHODH, NAA50, DDX27, TAF2, ADAM8, CAGE1, MALL, FEM1B, IL17RB, PRKACB, IL20RA, TMEM35B, NIT1, GTF2F2, NCAPD3, ITGA7, TMEM141, SH3BGRL2, NEIL2, ALDH6A1, MORN2,
MTA3, SLC23A2, COX19, KIAA0930, ODF2L, SNORA30, BNIP3L, KLRG2, TXNDC17, ATP11C, SLX4, ZMYM3, FBXW5, MRPS35, GRK4, LLPH, AFG1L, COPS8, EML5, TRIM36, USO1, PSMA8, PIN1, HEATR5B, ATM,
HINT1, CFAP90, ADO, EFS, POGK, COX5A, DAGLA, SLC18A3, PRKN, EMC1, SELENOS, COX18, ARFIP2, MRPS22, TLR3, MAGEB3, CACFD1, PDGFD, CHST2, TMEM41B, CDPF1, ZNF567, QKI, TNFAIP8, GALT,
CIC, NDUFC1, MKRN3, MYORG, KCMF1, KLRG1, MOXD1, KDM4B, TNIP2, POC5, RPL36A, HNRNPR, FLRT3, CEP19, CSAD, CYRIA, NUP107, ANKRD61, PRELP, FBXL21P, SLC9B2, NUDT19, NPW, L3MBTL1, SLC27A2,
MED11, RCSD1, UNC5CL, MAP7, PDIA5, PRR3, SHISA9, FAM161B, LGALS12, MERTK, C1orf74, SYN2, CCNJL, STAP1, ZNF3, STK36, SYN3, TUBB2A, B3GAT2, NDUFB10, CWC15, XKR6, SNRPB, RHOH, TBC1D1,
CLN8, SLC39A6, KLHL42, CD180, PTBP1, EGLN1, AP3M1, KIAA1191, KCNK6, SHROOM1, CASTOR2, MTPAP, RDH13, FGD2, SNAPC1, BCS1L, SOX4, DDX3X, RPP38, NHLRC1, HMGA2, PRPF39, TUBGCP5, TSPYL4, DAG1,
TTC1, TXK, SLK, RAB3IP, FCGRT, SHISA3, EIF3L, IL17RC, INTS9, ITGB4, WDFY1, ZPR1, CERK, ADAT1, ESCO1, RIC3, TUBA8, GNL3L, BEND3, H4C11, YAE1, PDZD11, YAP1, RPS3A, NPNT,
ACO2, SLC35A5, SLC38A6, KMT5A, PJA2, ATF6, NAPEPLD, ZNF676, STYXL2, ADAMTS7, POU2F1, OSR2, POGLUT2, RIF1, CTR9, CARD14, CCT7, OR6S1, PLAAT5, CENPW, MBD1, CTH, KLHDC4, CGAS, RENBP,
KMT2C, PRPS1, ATP4A, SRRM1, C18orf32, MFAP3L, DPAGT1, UBR1, GPR180, PAQR6, DENND2B, KRTCAP2, COL23A1, LZIC, MYD88, UFSP1, CCDC66, AKAP7, NOD2, GUF1, SLC25A17, KCNJ10, C4orf33, RTN4RL2, MPHOSPH10,
ENHO, ANKRD45, BEST2, ERICH1, FKBP11, TIMM29, TBC1D8, SSH2, KIF19, DGCR6, DIP2A, TAGAP, KIAA0513, MTUS2, SLC32A1, GDPGP1, MIR130B, CCDC171, ALDH1L2, KIF14, CASD1, KNTC1, SLC45A3, KBTBD13, HMGCL,
GALR2, SPATA17, RPL15, SLC38A1, PIP5K1A, TM6SF1, CNTD1, TRIB1, UFSP2, AGO1, RNF7, BTC, DCAF11, TRIM39, EDC3, FZD2, SKIL, PPP2R1A, CYFIP2, GJB2, QRSL1, RBM17, SLC9A6, UQCC1, C17orf75,
UGGT2, VMA21, LRRC8D, FUBP1, CLMB, DMTF1, LHX2, BTBD10, CHCHD4, PEX1, SRP68, CASP7, SELPLG, SHCBP1L, GFRA4, SLC26A1, ZDHHC21, ITGAL, SEPTIN10, ORMDL3, MIR423, DMTN, EFCAB12, PPARG, CUL3,
LSM5, TIGD5, RNF166, GPATCH8, EGR2, MSI2, FAM216A, GOLGA3, STX4, KCNA4, CYP2B6, TMEM260, PDE8A, CDK20, TGFBRAP1, GPR37, NPAS1, CCDC43, ACTR10, CSNK1E, SPATS2, SLC2A7, GABARAP, CAB39, FGR,
MYDGF, BTBD6, SEZ6L2, LDB3, DIP2C, HLA-G, TLE4, SLC39A4, MMD, HMGXB3, TGFBR3L, GRPEL2, RPS9, CAPRIN2, XPO4, COMTD1, RUFY2, CNOT11, REEP2, NIPAL1, LOC648044, CTSL, FERMT3, FZD3, BAG5,
DDX25, LCAT, SF3B1, GGN, CHUK, TFAP2C, ZNF471, CFL1, MAB21L1, PSMD2, BCL9, ISCA2, PDE4C, RNPC3, CENPM, SLC35A4, VPS4A, PMAIP1, RTCA, MIR1199, SCNN1G, UNC119B, PI4K2A, SLC12A9, KCTD6,
MITF, SNTB1, SEMA4G, FLACC1, PTCD3, ZMIZ2, CDR2, RIPPLY2, TSPYL2, PYY, PYCARD, EEF1A1, PUS3, CFAP206, CDK11B, ITGB2, ZNF335, SLC5A11, METTL5, ZNF142, TIMMDC1, CSTPP1, NRP2, TEX264, CAVIN1,
CCDC112, SH2D5, KLC1, LTV1, WRNIP1, SHLD2, SEM1, IFT22, CCNG2, RNF123, KDM4A, TEKTL1, PAX6, NAGS, CLPTM1, FOSL2, NPDC1, MSH6, SRGAP3, AGO3, CERS4, BACE1, DYNLL1, TMEM120A, PRPF31,
TSACC, BPTF, MRPS6, ATP5PB, NIBAN1, HGH1, LYVE1, ICA1L, TARBP2, NAMPT, NR2E1, SPRYD4, CCDC88B, ALDH3B1, HS1BP3, MRPL23, EPB41L4A, PDE11A, NLK, CARD10, BET1L, PELI1, MLF1, MEX3A, LRRC1,
TIAL1, TTLL13, PTMS, RASGRP2, GPT, RNF183, TRAPPC11, MARVELD3, DNAL4, MTHFD2L, SCT, TPGS2, SNX9, USP44, OSCP1, KIF1B, FMN2, TMED8, AATF, ODAD1, TRAPPC1, CXXC5, RNPEPL1, PPP2R5C, UBE2D3,
CPTP, TRMT2B, CRTC2, CXorf38, PTAFR, CEP15, TSPYL3, PUSL1, GAB2, CILK1, TRIP6, SCUBE2, STARD8, NFIL3, CHCHD5, PRAG1, ALKBH3, ZNF35, COMMD9, MMP27, ERCC4, SIGLEC5, GIPC2, SRPK2, ZNF518B,
SNX16, USP1, KHDC4, RAD51AP1, ADM2, ASH1L, INCA1, CPAP, SESN2, MAPK9, CKS2, ITGA11, ENTPD6, MCTP1, VPS37D, QDPR, MTCL2, HADHB, CFAP300, ACOX3, LRRK1, TMX4, MVB12A, ABL1, WDR76,
BCL6B, PTER, KDM6B, ETFDH, PTPDC1, BTG1, MRPS2, USP42, STK11IP, SHD, DIS3L, SCARF1, CLDN4, RPS27A, ZSCAN22, ASNSD1, SENP2, FAT4, MROH8, ACAD11, KIAA1143, SNHG6, PUS1, ANKRD35, RANBP2,
KIF16B, ECSIT, MIR194-2, CABLES1, RAB3GAP1, CWC25, SYNPO, PPM1J, BCL3, ATL2, ACTR1B, BATF2, NUP188, NUP42, KCTD21, AP1S3, SENP5, YIPF3, FBXO17, AKAP1, UCN, CISD3, PGAP1, TUBB3, RAI14,
SLC16A5, EFHB, MEIS2, HPS1, NT5C2, ZBTB10, FLNB, FSD2, RNF146, SAMD4A, WDR89, ADGRL1, APOL6, PROX1, CLEC3B, MIR3064, RNF24, MBOAT7, GNA14, PFN3, GTF3C4, SMU1, OTUD4, RBM48, FREM3,
BAG2, RALGAPA2, NBEA, ERAP1, WFS1, TIMELESS, HCK, MIR145, TSPAN31, AEN, RASL11A, DNAJC16, MIAT, IFFO1, PDE6B, SKIDA1, TRAM2, IRF9, KIF24, PPP1R3D, STK4, SCUBE1, BRMS1L, ZFYVE16, ZNF773,
PPIC, ACTR6, MAP2K1, PHYHD1, CARD19, LDLRAD4, SEC62, MIR675, PGF, NPAT, ALG8, FAH, CLPX, FOXD2, WDR47, PABPN1, NKX2-4, TTL, AP4M1, CNKSR1, AKIRIN2, ST6GALNAC2, SLC30A7, KCNG3, MED1,
PRKRA, CFAP20, CTTNBP2NL, FHIP1B, FGF19, HHEX, ANKRD26, PIGT, KPNA1, CFAP53, TNS1, C16orf90, PLA2R1, HEATR1, SMPD4, EXOSC7, SNORD104, C11orf71, FOXC1, MAN2C1, VTN, ITCH, TRIM56, AXIN1, C12orf60,
HTRA2, INAVA, EIF3F, RBSN, UNC45B, ST6GALNAC5, EPB41L4B, SPAG8, RLN1, DENND10, DNAH9, CNPY4, GORAB, FAF2, DMC1, RNF185, TRMT61A, PPIL3, NIF3L1, NDUFV3, PACSIN1, RPRD1A, PPL, SLC1A1, CIMIP6,
BABAM2, ZNF622, AP1B1, UGT1A3, IQGAP1, ETV2, FBXO33, MRPS5, BCL2L2, MAPK8IP2, HOXA4, MTMR10, NQO2, SFN, MICB, AMFR, RAB14, FAM89A, ANKRD44, C15orf40, PAN2, RASSF6, ZC2HC1A, RIPPLY3, OASL,
NR2C2, SUMO2, ATG14, HMBS, MIR24-1, ADCK1, DTX4, SCARNA10, SLX4IP, SEPTIN2, SIX1, CTXN2, PLEKHA6, DRAM1, YIPF2, KCNK3, F3, ARMCX5, DNAJC1, OXCT1, SCGB3A1, SNORA31, UGP2, ENTPD1, ACSBG2,
PARP1, CLEC11A, HOXD9, TCEANC, KRCC1, NT5C, MIS18A, AGPAT3, PLVAP, CENPQ, RAB34, SUMF2, AZI2, LY6G5B, NTN4, ATP6V1B1, SPACA3, LGALS3, SIAE, CTDSPL2, TMEM132A, RBM34, ATP11A, ATAD1, LPCAT1,
NCAM1, ANGPTL2, PTPN4, CRYZ, LDAF1, MTREX, MLEC, SMIM10L2A, RPS21, SNRPA1, EPN1, GATA2, IGSF9, PARP9, MIOX, MRPS27, ZSWIM5, SYN1, NDUFB6, SESN1, ZBTB33, DYNC1LI1, VPS36, MUL1, SRFBP1,
EIF3K, ZNF292, TMEM67, ZNF496, SLC60A2, SPARC, THNSL1, CDS1, RYR2, PHF24, PRIMPOL, COMMD4, PRRT1, LRG1, RPS13, CDC7, CZIB, RALA, DCTN6, SLC26A6, NEIL1, CTTN, SNORA17B, LACTB, NSUN3,
GDF11, MCU, LTBR, ECHDC2, LRP6, IFT38, PRKCH, KCNH6, DOP1A, ITPKC, RXFP4, ETFRF1, EIPR1, HDGFL2, CYP17A1, CYP4X1, IL1R2, NECTIN3, CD3G, GCDH, NUFIP1, XXYLT1, NMRK1, GSDMA, TNNI1,
NDUFAF5, TMEM170B, KANK1, CIBAR1, RIC8A, FYCO1, FNDC10, PEX6, SPAG5, ATP5MJ, CHCHD1, TNPO2, TOB1, CLGN, SPSB1, WDR48, MPZ, TSSK4, RIMS2, TSPAN3, ATXN2L, TUT4, NDC80, WDR35, CISD1,
ALG14, MRE11, TAF5, RCN1, SMG5, MIR27B, STK40, RNLS, PTPN12, RAD54L, SRSF7, MDH2, ZNF593, HAUS2, OSBPL9, MRPS30, PTGIR, TBC1D7, LRRN4, DERA, ALKAL2, ZFP30, USP3, IFT27, PHC1,
RASAL2, BMP1, NKAP, PBDC1, IL22RA1, H2AC13, SAR1B, HRH3, TCN2, IL36R, MIR143, TYW3, SLC71A2, HSP90AA1, SNX1, CENPE, SPATA18, UTP6, FASTKD5, TTC13, B4GALT6, DLGAP3, KCNH4, H19, MIR191,
ATP7A, GJB5, PDE9A, SAP25, CD2BP2, APP, C11orf42, SEMA4F, ULK4, TAF1, PFN1, STOML3, ZNF276, CYFIP1, UBA1, CDIP1, STARD3, MPP3, DUSP14, SLC35B3, PLPP3, PTGES3L, SNX4, GATA3, MAP1B,
FAM193B, IRF1, PRMT7, MDGA1, HELQ, ACTRT3, AMDHD1, SLURP1, LEFTY1, KLF7, TRAPPC2, TARBP1, SLF1, PICK1, OVOL1, KHDRBS3, CCDC191, ATXN1, HERPUD1, GPR88, RIPOR2, EFNB2, YPEL1, UFL1, PHOSPHO2,
TMEM185A, PROM2, CNN1, PPP1R12A, EHD4, FMC1, TMEM263, PLA2G4B, SOX12, DLL1, HIP1, MIDN, CAPG, DRC4, ETFBKMT, TMEM80, MGAT5B, PSIP1, CCDC77, MREG, FZD8, CYP2S1, LAP3, LOC101929469, SACK1C,
ALG3, MRPL15, ARHGAP20, PMS1, PPP3CA, ZWINT, SLC36A1, NUCB2, BMI1, CHAD, BAZ1A, PRSS50, COL8A2, SYNDIG1L, ANAPC5, GRAMD1C, MARK4, MEX3B, TMEM42, LSM3, FIBP, TSFM, GPR20, TM2D3, TEAD2,
PRSS56, MIR203A, CDKL2, ETAA1, RAB3D, MORC4, NAE1, GPBP1, CBS, NCF2, CACYBP, PRAP1, COLGALT1, ZNF566, CCL27, SNRPE, STMN3, SUPT5H, NAV1, EFR3B, CDKN2B, HINT2, ARHGAP8, WBP1L, HIBADH,
RUBCNL, SLC30A5, IZUMO1, TMEM223, TICRR, PLTP, SOD2, SERF1A, DNAJC22, TRAFD1, TEF, ZCRB1, CDIN1, TESK1, GOSR2, AVPI1, KIF5B, EPHB6, CPT2, CSF2RB, RASGRF2, FBXO16, CREB3L2, COX7A2, TUBA1B,
ERBB3, RTKN2, AP5B1, NOL3, ADK, SMARCD1, BMPR2, DORIP1, ZFP69, FBXL16, NKRF, PABIR2, BBOF1, ZNF692, FPGT, DAPK1, AIFM1, CCDC134, NAP1L3, EI24, ZNF597, IL27RA, FAM222A, RARG, TIPE1,
RILPL1, MYOM1, ZBTB44, HCFC1R1, AAAS, ZMAT2, ABHD5, NCK1, NDUFS6, PRELID2, SGSH, RARS2, INCENP, DUSP19, ZNHIT6, APOC2, CRK, TSC22D3, SERPINA1, ACOX1, ZNF613, DNAJB12, PRDX6, RAP2A, LYSMD1,
ARHGDIG, PWWP2A, TAB1, DENND5B, AK1, NRBP1, ATP6V0C, RABGAP1L, VPS50, P2RX1, SLC4A1AP, TRIM68, SERPING1, NR2F6, CACNB3, CD38, ZNF512, TMPPE, SATB2, MIR425, STK38, NEDD1, SPRTN, ASCC1, RNASEH1,
FRMPD1, PIR, CARMIL1, SRGAP1, CMTM3, SUPT7L, VAPA, ACO1, MIR138-2, DNAH7, IL3RA, NRIP3, SSH3, DLK2, HPSE, SRSF11, CCDC183, TBL3, TNNI3, MSH2, FAR1, ZFP64, RPN1, WDR44, TMEM116,
LRRC36, CHFR, BAAT, H1-8, B3GALT2, NXPH4, CCRL2, PLA2G4A, CALML5, SLC39A3, PHLDA1, NFYC, ZFYVE26, MRPL30, OFD1, CDK5RAP2, PCDH7, ARHGEF39, SAT2, ZFR2, ACAP2, ECI2, MDH1B, PGRMC1, DCP1A,
ENG, DFFA, CHMP6, TMEM202, SNX2, TNFRSF13B, TMTC1, TAF10, TMEM216, MRPL14, WNT1, JAK3, MIR15A, NCMAP, PWP1, NKG7, CTDSP1, BBS5, ABCG5, RBP2, ABCF3, PGM3, KAT14, NKAPD1, MX1,
ZNF275, GAR1, BTG3, ANKEF1, LTF, FNDC3B, RBM11, PEX5, CLSTN2, ITGB5, CLIP3, GPD1, QRFP, CNNM4, JSRP1, IPO9, GLUD1, USP38, GAS2L2, LYAR, LAPTM5, AKNAD1, IKBIP, TBR1, SPHK2,
RWDD4, CFAP263, LRRC41, CIBAR2, USP29, CHEK2, PRKCB, ATIC, BLTP3B, LURAP1, CEP55, CCDC38, ZNF148, CRELD1, ZNF665, MTRR, FNDC3A, FAM171A2, CLU, PPP1R21, PDCD6, FBXW9, ERI1, TOP1MT, IDS,
STUM, CHST13, DOCK10, B3GNT8, PM20D2, NFE2L3, ASGR1, RAD21, SUGT1, ATP5MC3, HSPG2, S1PR1, UBR7, IL6, SECTM1, TBC1D31, IFT70B, SPOCK2, MDM4, ANKRA2, UBQLN4, SMAD7, CCDC22, PHACTR2, CEP126,
TRIM45, SLC35F2, CD276, DIDO1, SLC30A2, TPST1, RHOBTB2, DCUN1D3, CASP3, KIFAP3, TNXB, FLT3, HDHD2, RAB29, OSGIN2, PPP1R3E, HAAO, KCTD19, TRMT1L, STX6, P3H1, PSMD10, ANKRD17, AP1S2, IGDCC4,
PSMD9, CNOT7, DNER, RNF13, WDR17, DDX18, PTGDR2, NARS2, KDM7A, FGD5, ORAI1, CFAP126, UCHL5, HAT1, COQ5, SPRY2, RPS6KA4, ATOH8, GPN3, ENTPD8, MYBPHL, UGT1A5, SGSM2, XPOT, ZNF524,
SELENOK, AKAP19, HYKK, PFN4, OPA1, SMARCAD1, MYH14, BLVRA, DPPA3, SCG5, HSD17B4, CR2, FBXO46, CRADD, HDLBP, HES2, KLHL2, NOVA1, IKZF5, RPAP2, BGLAP, SNORA75, TCTN1, NEK7, KLHL6,
PRND, SETDB1, PANK3, MNAT1, NSUN2, APBA1, TXNL1, MRPL28, TMEM51, BIRC3, CRYBG1, CHRD, NME6, GBX1, EIF1AX, BAMBI, CYB5R4, GTPBP10, FSIP1, RELL1, SMARCD2, PODXL2, ATP6V1C2, PRRT4, ZHX2,
PPM1F, RPUSD4, IDH3G, TMPRSS6, ALDH1B1, ADCK5, C14orf93, VAMP1, SYNE1, RSRC1, ACADL, NUDT18, CLN6, ACOT7, ZBP1, PIWIL4, PPP3CB, GFRA3, OXT, GOLGA1, ARMCX6, SPATA20, PITX3, MLX, HSPH1,
LIN7B, SORD, CNTLN, MINDY1, MAPK8, TSEN15, GPR68, LAMTOR5, RPS29, CHDH, FADD, IGSF9B, FBXO25, MCTP2, RFX2, C6orf89, SMIM11, FRAS1, NEK4, GP5, BRSK1, ZMPSTE24, EFCAB9, XPNPEP3, PLPP6,
AKR1B1, SKA3, ARSA, MRGPRF, DDAH1, ACSL3, RO60, ATG101, CENPH, KLF10, MIR16-2, UBN2, EXO5, WSCD1, SMIM12, RPL8, UBE2T, RBM45, MATCAP2, PTGES, BBS9, MOCOS, SLC10A1, MMAA, INVS,
PLEKHA2, POMGNT2, ATOSB, CHMP2A, NAAA, DR1, NCAPG2, RPS6KA2, ATN1, CFAP298, CCDC30, ATOH1, CCPG1, ACAA1, RDM1, NCOR2, SPR, FGF8, CAV2, KCNH3, DDX19B, WWTR1, TUBB2B, NT5E, SAXO6,
CYTH4, PES1, ABHD14A, ALDH1A1, SNX22, XKR5, ELAPOR1, PPIL2, UTP18, PELO, CFAP69, EID2, ADAP1, RTBDN, CPLANE1, RBM25, CYBRD1, HPS5, KIFC2, ESD, DHX38, ANKRD6, PTP4A1, UBXN7, UBL4A,
LIPT2, MIR424, C21orf91, COL26A1, EXTL1, IKZF3, PPP1CB, GHDC, CHCHD2, EEPD1, SEC14L5, CPEB2, VBP1, JMJD7, GBE1, IRGC, GTF2F1, ERGIC3, CACNA1C, LUZP1, PEX14, SNAP47, LENEP, SLC2A3, TMEM144,
DPH1, CRIPT, MATK, CHM, BRWD1, EIF3E, UBA7, ARF3, MAPRE2, EEF1AKMT1, CCNA2, PLD6, UVRAG, ZSWIM6, CDKN1C, AKR7A2, SLC25A34, PSME3IP1, B4GALNT3, C5orf15, SF3B2, SDK1, RAPGEFL1, TRNP1, PERP,
MIR148A, EML2, ICE2, RTL8B, PSMB7, STBD1, COPS9, ARMCX2, RIMKLB, KLF8, POU6F1, C1RL, NOMO1, KDM5A, RP2, NHSL1, MIGA1, POLR1B, CLDN23, BIRC6, PIK3CA, PSMA5, KCTD18, ZNF821, VPS37A,
TERB1, KDR, NUFIP2, FAM219A, ARL1, SDHD, TRMT6, EXOSC6, PIGB, NUMB, TDRKH, RMP64, SNORD73B, CORT, TCEAL9, YBEY, PRODH, NUPR2, PHF8, PMP22, SLC38A7, SMARCAL1, DNAJC15, ENKUR, TBC1D16,
CALM3, TBC1D30, FSD1L, CBLB, PER3, EXOSC10, RFX5, CH25H, RPL37A, ALOX12, KCNAB2, CASKIN1, SLC46A1, HMGCS2, MAGED1, IFT43, SMPD5, TAC4, CIAO3, AUH, PTRHD1, CMTM1, INPP5B, ABRACL, NUP58,
STARD7, AVIL, SH3D19, B4GALNT2, ACBD7, UBE2W, DRC12, CLCN4, RFWD3, LNX1, NIPSNAP1, TNKS2, NYNRIN, STRIP1, MATN3, ARB2A, NSMCE2, MIS18BP1, CNTFR, PGK1, LENG8, TMEM106B, UQCRC2, TRIM9, ARHGEF17,
WNT3A, SYPL2, TTPA, SLC35A2, HID1, PRTN3, CAAP1, ALOX15, RNF8, CEBPD, H4C12, PCED1B, UACA, LRMDA, DIRAS2, FAM32A, APOC3, TSEN34, MTPN, GHITM, CDK5R2, CD160, HACL2, PAX9, SLC7A8,
TTC39C, RBL2, EGR4, SMARCD3, VASH1, APLP1, CRELD2, ZNF580, RELCH, SLC28A1, ADPRM, TNFRSF10B, TP53RK, ZBTB14, SLC22A5, CENPO, SGF29, LYPLA1, NEK3, GMCL1, G6PD, GPKOW, JUNB, PSMB4, NANOS1,
FHOD3, GAS2L1, CASP8AP2, ACSL4, AGRP, ARHGEF15, RDH12, PAXIP1, SLC6A4, MIR330, RNF207, FBXL20, ERCC5, MICU3, RNF43, FAM114A2, ZNF764, VIL1, SSTR5, OSBP, BAHCC1, ADGRV1, FAN1, SNORD17, USP27X,
STK17B, DIP2B, VASH2, RPL19, RAB2B, ATP8A2, MBOAT1, WDR37, RNPS1, SLFN14, NOD1, MED13, UTP20, ID4, TMEM43, CDK16, VMA22, PAFAH2, CDK1, COBLL1, ME2, GPR6, C8orf33, PHLDB3, HBP1,
ACOT4, SETX, NHS, LONP2, CDYL2, SCML2, ETV5, TMEM258, NME7, TBKBP1, MPZL1, FBXO48, ATAD2B, OCIAD1, BEND6, CUL4B, TMEM108, KLF6, PDCD10, HDAC8, SLFN5, TCERG1, SEPTIN4, GGNBP1, WAS,
CDH15, CD164L2, DUSP6, ITGB3BP, BCDIN3D, SEMA3F, SLFN12, UBQLN2, JTB, CMTM8, ZSWIM4, ABHD14B, ELOVL7, C4orf36, DDIT4, LONRF1, DENND11, KIF21A, TBC1D8B, DSTN, MAGED2, GLIS1, BMP6, CCDC32, ABHD10,
HAUS4, TPRKB, ARHGAP35, CST6, ZBTB49, EPAS1, ACOT2, MCCC2, MRPL22, MCHR1, KRTCAP3, RORC, TMEM52, FFAR1, SYT3, SASH1, SECISBP2, COMMD7, ZNF18, CNN3, THYN1, AMOTL2, SLC9A2, NEK1, METTL8,
DUSP23, CALY, CYP26A1, WBP2NL, PITPNM1, UQCRH, BIVM, LAPTM4B, MAIP1, ZNF239, FAM151B, FERRY3, TMEM8B, PEAR1, DNAI1, LBX2, ZNF688, RBM22, PRKD2, SNX6, HCRTR1, HAS2, DAO, PGBD5, ZKSCAN1,
GRHL1, TET2, PKP1, ZNF253, FNIP1, SNORA26, SIMC1, FLAD1, RUNDC3B, ARHGAP26, PDZK1, GLB1L2, UBA6

Gene list: H3K4me1_erythroblast_mm9_1
